# Patellar dislocation

Organism: Homo sapiens
Source: Human Phenotype Ontology gene annotations

The kneecap normally is located within the groove termed trochlea on the distal femur and can slide up and down in it. Patellar dislocation occurs if the patella fully dislocates out of the groove.

Genes with this phenotype in their diseases (70):
- EXOC6B (exocyst complex component 6B): spondyloepimetaphyseal dysplasia with joint laxity, type 3 (OMIM:618395, 2/2)
- ERMARD (ER membrane associated RNA degradation): Periventricular nodular heterotopia (ORPHA:98892, occasional)
- COL5A2 (collagen type V alpha 2 chain): Classical Ehlers-Danlos syndrome (ORPHA:287, occasional)
- ARVCF (ARVCF delta catenin family member): 22q11.2 deletion syndrome (ORPHA:567, occasional)
- OCRL (OCRL inositol polyphosphate-5-phosphatase): Oculocerebrorenal syndrome of Lowe (ORPHA:534, occasional)
- BUD23 (BUD23 rRNA methyltransferase and ribosome maturation factor): Williams syndrome (ORPHA:904, occasional)
- BPNT2 (3'(2'), 5'-bisphosphate nucleotidase 2): chondrodysplasia with joint dislocations, gPAPP type (OMIM:614078, 4/4)
- ARF1 (ARF GTPase 1): Periventricular nodular heterotopia (ORPHA:98892, occasional)
- DNAJC30 (DnaJ heat shock protein family (Hsp40) member C30): Williams syndrome (ORPHA:904, occasional)
- NEDD4L (NEDD4 like E3 ubiquitin protein ligase): Periventricular nodular heterotopia (ORPHA:98892, occasional)
- TMEM270 (transmembrane protein 270): Williams syndrome (ORPHA:904, occasional)
- PIK3CA (phosphatidylinositol-4,5-bisphosphate 3-kinase catalytic subunit alpha): CLOVES syndrome (ORPHA:140944, occasional)
- LMX1B (LIM homeobox transcription factor 1 beta): Nail-patella syndrome (ORPHA:2614, occasional); nail-patella syndrome (OMIM:161200, 30/118); 9q33.3q34.11 microdeletion syndrome (ORPHA:495818, very frequent)
- SEC24C (SEC24 homolog C, COPII component): 22q11.2 deletion syndrome (ORPHA:567, occasional)
- LIMK1 (LIM domain kinase 1): Williams syndrome (ORPHA:904, occasional)
- EIF4H (eukaryotic translation initiation factor 4H): Williams syndrome (ORPHA:904, occasional)
- TBX4 (T-box transcription factor 4): coxopodopatellar syndrome (OMIM:147891)
- STXBP1 (syntaxin binding protein 1): 9q33.3q34.11 microdeletion syndrome (ORPHA:495818, very frequent)
- XPO1 (exportin 1): 2p15p16.1 microdeletion syndrome (ORPHA:261349, occasional)
- CANT1 (calcium activated nucleotidase 1): Desbuquois syndrome (ORPHA:1425, very frequent)
- XYLT1 (xylosyltransferase 1): Desbuquois syndrome (ORPHA:1425, very frequent)
- GP1BB (glycoprotein Ib platelet subunit beta): 22q11.2 deletion syndrome (ORPHA:567, occasional)
- FBN2 (fibrillin 2): congenital contractural arachnodactyly (OMIM:121050, 2/20)
- CHST11 (carbohydrate sulfotransferase 11): osteochondrodysplasia, brachydactyly, and overlapping malformed digits (OMIM:618167, 2/3)
- NOTCH2 (notch receptor 2): Hajdu-Cheney syndrome (ORPHA:955, occasional)
- SLC26A2 (solute carrier family 26 member 2): diastrophic dysplasia (OMIM:222600, 7/12)
- CSGALNACT1 (chondroitin sulfate N-acetylgalactosaminyltransferase 1): Desbuquois syndrome (ORPHA:1425, very frequent)
- WNK3 (WNK lysine deficient protein kinase 3): Prieto syndrome (OMIM:309610)
- HIRA (histone cell cycle regulator): 22q11.2 deletion syndrome (ORPHA:567, occasional)
- JMJD1C (jumonji domain containing 1C): 22q11.2 deletion syndrome (ORPHA:567, occasional)
- GTF2IRD2 (GTF2I repeat domain containing 2): Williams syndrome (ORPHA:904, occasional)
- UFD1 (ubiquitin recognition factor in ER associated degradation 1): 22q11.2 deletion syndrome (ORPHA:567, occasional)
- ARFGEF2 (ARF guanine nucleotide exchange factor 2): Periventricular nodular heterotopia (ORPHA:98892, occasional)
- BCL11A (BCL11 transcription factor A): 2p15p16.1 microdeletion syndrome (ORPHA:261349, occasional)
- EP300 (EP300 lysine acetyltransferase): Rubinstein-Taybi syndrome due to CREBBP mutations (OMIM:180849); Rubinstein-Taybi syndrome due to EP300 haploinsufficiency (ORPHA:353284, occasional)
- PLOD1 (procollagen-lysine,2-oxoglutarate 5-dioxygenase 1): Kyphoscoliotic Ehlers-Danlos syndrome due to lysyl hydroxylase 1 deficiency (ORPHA:1900, occasional)
- COL5A1 (collagen type V alpha 1 chain): Classical Ehlers-Danlos syndrome (ORPHA:287, occasional)
- GTF2I (general transcription factor IIi): Williams syndrome (ORPHA:904, occasional)
- COL1A1 (collagen type I alpha 1 chain): Classical Ehlers-Danlos syndrome (ORPHA:287, occasional)
- TMTC3 (transmembrane O-mannosyltransferase targeting cadherins 3): Periventricular nodular heterotopia (ORPHA:98892, occasional)
- GDF5 (growth differentiation factor 5): Acromesomelic dysplasia, Hunter-Thompson type (ORPHA:968, frequent); fibular hypoplasia and complex brachydactyly (OMIM:228900, frequent)
- MAP1B (microtubule associated protein 1B): Periventricular nodular heterotopia (ORPHA:98892, occasional)
- CREBBP (CREB binding lysine acetyltransferase): Rubinstein-Taybi syndrome due to CREBBP mutations (OMIM:180849); Rubinstein-Taybi syndrome due to CREBBP mutations (ORPHA:353277, occasional); Rubinstein-Taybi syndrome due to 16p13.3 microdeletion (ORPHA:353281, occasional)
- GTF2IRD1 (GTF2I repeat domain containing 1): Williams syndrome (ORPHA:904, occasional)
- FLNA (filamin A): Periventricular nodular heterotopia (ORPHA:98892, occasional)
- KAT6B (lysine acetyltransferase 6B): genitopatellar syndrome (OMIM:606170); blepharophimosis - intellectual disability syndrome, SBBYS type (OMIM:603736)
- RFC2 (replication factor C subunit 2): Williams syndrome (ORPHA:904, occasional)
- TBL2 (transducin beta like 2): Williams syndrome (ORPHA:904, occasional)
- BAZ1B (bromodomain adjacent to zinc finger domain 1B): Williams syndrome (ORPHA:904, occasional)
- STX1A (syntaxin 1A): Williams syndrome (ORPHA:904, occasional)
- RNU6ATAC (RNA, U6atac small nuclear): Mendez-Johnson immunoneurologic syndrome (OMIM:621585, 1/1)
- LRP6 (LDL receptor related protein 6): autosomal dominant osteopetrosis 4 (OMIM:621449, 1/1)
- PKDCC (protein kinase domain containing, cytoplasmic): rhizomelic limb shortening with dysmorphic features (OMIM:618821, 1/2)
- RBM8A (RNA binding motif protein 8A): Thrombocytopenia-absent radius syndrome (ORPHA:3320, frequent); thrombocytopenia-absent radius syndrome (OMIM:274000, occasional)
- YY1 (YY1 transcription factor): Gabriele de Vries syndrome (OMIM:617557, 1/7)
- EBP (EBP cholestenol delta-isomerase): X-linked chondrodysplasia punctata 2 (OMIM:302960); X-linked dominant chondrodysplasia punctata (ORPHA:35173, occasional)
- VPS37D (VPS37D subunit of ESCRT-I): Williams syndrome (ORPHA:904, occasional)
- METTL27 (methyltransferase like 27): Williams syndrome (ORPHA:904, occasional)
- TBX1 (T-box transcription factor 1): 22q11.2 deletion syndrome (ORPHA:567, occasional); DiGeorge syndrome (OMIM:188400, 9/78)
- FKBP6 (FKBP prolyl isomerase family member 6 (inactive)): Williams syndrome (ORPHA:904, occasional)
- RNU4ATAC (RNA, U4atac small nuclear): Lowry-Wood syndrome (ORPHA:1824, occasional)
- NCF1 (neutrophil cytosolic factor 1): Williams syndrome (ORPHA:904, occasional)
- ERI1 (exoribonuclease 1): spondyloepimetaphyseal dysplasia, Guo-Campeau type (OMIM:620663, 1/1)
- ELN (elastin): Williams syndrome (ORPHA:904, occasional)
- FLNB (filamin B): Atelosteogenesis type III (ORPHA:56305, frequent)
- FZD2 (frizzled class receptor 2): Autosomal dominant omodysplasia (ORPHA:93328, occasional)
- REL (REL proto-oncogene, NF-kB subunit): 2p15p16.1 microdeletion syndrome (ORPHA:261349, occasional)
- COMT (catechol-O-methyltransferase): 22q11.2 deletion syndrome (ORPHA:567, occasional)
- RREB1 (ras responsive element binding protein 1): 22q11.2 deletion syndrome (ORPHA:567, occasional)
- CLIP2 (CAP-Gly domain containing linker protein 2): Williams syndrome (ORPHA:904, occasional)

Genes in whose patients this phenotype was looked for and not seen (1):
- ERI1 : Hoxha-Aliu syndrome (OMIM:620662, 0/2)

Further genes annotated to more specific terms (8):
AEBP1, MAB21L2, SCARF2, PIEZO2, AHDC1, KDM6B, RYR1, PRKACB

Identifier: HP:0002999
Synonyms: Dislocated kneecap; Dislocated patellae; Dislocation of patella
Parent terms: is a Abnormal patella morphology; is a Lower extremity joint dislocation
Child terms with annotated genes: Recurrent patellar dislocation (9)
